Organism: Homo sapiens
Source: Orphanet rare diseases and associated genes

Associated genes (1):
- DNM1L (dynamin 1L): disease-causing germline mutation(s) (gain of function), PMID:17460227

Disease: DNM1L-related encephalopathy due to mitochondrial and peroxisomal fission defect
Identifier: ORPHA:330050
Parent terms: is a Encephalopathy due to mitochondrial and peroxisomal fission defect
